Organism: Rattus norvegicus
Source: Gene Ontology annotations
Aspect: biological process
Evidence codes: ISO sequence orthology; ISS sequence or structural similarity

Genes annotated directly (4):
- Otub1 (OTU deubiquitinase, ubiquitin aldehyde binding 1): involved in, ISS; ISO
- Mir221 (microRNA 221): involved in, ISO
- Rnf169 (ring finger protein 169): involved in, ISO
- Twist1 (twist family bHLH transcription factor 1): involved in, ISO

Further genes annotated to more specific terms (34):
- Plk1 (polo-like kinase 1)
- Ogg1 (8-oxoguanine DNA glycosylase)
- Smchd1 (structural maintenance of chromosomes flexible hinge domain containing 1)
- Shld3 (shieldin complex subunit 3)
- Shld1 (shieldin complex subunit 1)
- Fancb (FA complementation group B)
- Tp53bp1 (tumor protein p53 binding protein 1)
- Parpbp (PARP1 binding protein)
- Klhl15 (kelch-like family member 15)
- C1qbp (complement C1q binding protein)
- Fbh1 (F-box DNA helicase 1)
- Recql5 (RecQ like helicase 5)
- Shld2 (shieldin complex subunit 2)
- Cyren (cell cycle regulator of NHEJ)
- Helb (DNA helicase B)
- Senp3 (SUMO specific peptidase 3)
- Fignl1 (fidgetin-like 1)
- Ercc6 (ERCC excision repair 6, chromatin remodeling factor)
- Ubqln4 (ubiquilin 4)
- Csnk2a1 (casein kinase 2 alpha 1)
- Polq (DNA polymerase theta)
- Radx (RPA1 related single stranded DNA binding protein, X-linked)
- Hsf1 (heat shock transcription factor 1)
- Abl1 (ABL proto-oncogene 1, non-receptor tyrosine kinase)
- Mad2l2 (mitotic arrest deficient 2 like 2)
- Aunip (aurora kinase A and ninein interacting protein)
- Firrm (FIGNL1 interacting regulator of recombination and mitosis)
- Kat5 (lysine acetyltransferase 5)
- Cgas (cyclic GMP-AMP synthase)
- Nudt16l1 (nudix hydrolase 16 like 1)
- Mre11
- Hmga2 (high mobility group AT-hook 2)
- Kmt5a (lysine methyltransferase 5A)
- Rif1 (replication timing regulatory factor 1)

GO term: negative regulation of double-strand break repair
Any process that stops, prevents or reduces the frequency, rate or extent of double-strand break repair.
Identifier: GO:2000780
Parent terms: is a negative regulation of DNA repair; is a regulation of double-strand break repair
Regulates: negatively regulates double-strand break repair
Child terms with annotated genes: negative regulation of double-strand break repair via single-strand annealing (1); negative regulation of double-strand break repair via homologous recombination (26); negative regulation of double-strand break repair via nonhomologous end joining (7)
